Organism: Homo sapiens
Source: LncTarD

Positively regulated targets (9):
- ARC (activity regulated cytoskeleton associated protein): Colon cancer, transcriptional regulation, apoptosis process(-);cell growth(+); PMID 30569799
- CTNNB1 (catenin beta 1): Cervical cancer, cell proliferation(+);cell invasion(+);cell migration(+);apoptosis process(-);WNT/beta-catenin signaling pathway(+); PMID 30915737
- Cyclin D1: Cervical cancer, cell proliferation(+);cell invasion(+);cell migration(+);apoptosis process(-);WNT/beta-catenin signaling pathway(+); PMID 30915737
- EZH2 (enhancer of zeste 2 polycomb repressive complex 2 subunit): Non-small cell lung cancer, interact with protein, cell migration(+);cell invasion(+); PMID 30314898
- HNRNPA2B1 (heterogeneous nuclear ribonucleoprotein A2/B1): Liver cancer, ceRNA(miR-326), cell invasion(+);cell proliferation(+); PMID 33907581
- MKRN3 (makorin ring finger protein 3): Gastric cancer, ceRNA(miR-30), cell proliferation(+);cell invasion(+);cell migration(+);apoptosis process(-); PMID 30178843
- PRDX5 (peroxiredoxin 5): Gastrointestinal stromal tumor, ceRNA(miR-143-3p), WNT signaling pathway(+);cell proliferation(+);cell stemness(+);apoptosis process(-); PMID 32339330
- TGFBR1 (transforming growth factor beta receptor 1): Osteosarcoma, ceRNA(miR-185-5p), cell proliferation(+);cell migration(+);cell invasion(+); PMID 31676070
- TGFBR2 (transforming growth factor beta receptor 2): Osteosarcoma, ceRNA(miR-185-5p), cell proliferation(+);cell migration(+);cell invasion(+); PMID 31676070

Negatively regulated targets (5):
- LATS2 (large tumor suppressor kinase 2): Non-small cell lung cancer, cell migration(+);cell invasion(+); PMID 30314898
- MIR15A (microRNA 15a): Gastric cancer, sponge, cell proliferation(+);epithelial to mesenchymal transition(+);WNT/beta-catenin signaling pathway(-); PMID 32039820
- MIR204 (microRNA 204): Colorectal cancer, sponge, chemoresistance(+);HMGA2/PI3K signaling pathway(+); PMID 30938104
- PTEN (phosphatase and tensin homolog): Osteosarcoma, cell proliferation(+);cell migration(+);cell invasion(+); PMID 31646553
- TP53 (tumor protein p53): Lung cancer, cell proliferation(+);cell invasion(+); PMID 27458097

Targets reported both ways (1):
- MYC (MYC proto-oncogene, bHLH transcription factor): Lung cancer, cell proliferation(+);cell invasion(+); Cervical cancer, cell proliferation(+);cell invasion(+);cell migration(+);apoptosis process(-);WNT/beta-catenin signaling pathway(+); PMID 27458097, 30915737

Regulator (lncRNA or gene): PCAT6 (prostate cancer associated transcript 6)
